GO term: methylation
Species: Mus musculus
Database: Gene Ontology annotations
Description: The process in which a methyl group is covalently attached to a molecule.
Identifier: GO:0032259
Parent terms: is a metabolic process
Child terms with annotated genes: macromolecule methylation (124)
Aspect: biological process
Evidence codes: IBA biological aspect of ancestor; IDA direct assay; IMP mutant phenotype; ISO sequence orthology; ISS sequence or structural similarity

Genes annotated directly (7):
- Mtap (methylthioadenosine phosphorylase): acts upstream of or within, IMP PMID:22952318
- Nnmt (nicotinamide N-methyltransferase): acts upstream of or within, IDA PMID:8845860
- Hemk2 (HemK methyltransferase 2, ETF1 glutamine and histone H4 lysine): involved in, ISS; ISO
- Asmt (acetylserotonin O-methyltransferase): involved in, IBA
- Comt (catechol-O-methyltransferase): involved in, ISS; ISO
- Dnmt3l (DNA methyltransferase 3-like): acts upstream of or within, IMP PMID:16920095; IMP (has input SO:0000101) PMID:25503965
- Inmt (indolethylamine N-methyltransferase): involved in, ISS; ISO

Genes annotated directly: involved in, ISO (4):
As3mt, Coq3, Hnmt, Coq5

Further genes annotated to more specific terms (123):
Akt1, Alkbh8, Antkmt, Aspscr1, Atpsckmt, Bcdin3d, Bhmt, Btg1, Btg2, Bud23, Camkmt, Carm1, Dalrd3, Dimt1, Eef1akmt1, Eef1akmt2, Eef1akmt3, Eef2kmt, Ehmt1, Ehmt2, Emg1, Etf1, Fam98a, Fam98b, Fbl,
Fbll1, Fdxacb1, Ftsj1, Ftsj3, Gm15222, Gnmt, Gspt1, Gtpbp3, Henmt1, Hsd17b10, Icmt, Ilf3, Kmt2a, Kmt5a, Larp7, Lcmt1, Lcmt2, Mepce, Mettl1, Mettl14, Mettl15, Mettl16, Mettl18, Mettl2, Mettl21c,
Mettl22, Mettl3, Mettl5, Mettl6, Mettl8, Mrm1, Mrm2, Mrm3, Mtr, Ndufaf7, Nop2, Nsun2, Nsun3, Nsun4, Nsun5, Nsun6, Ntmt1, Ntmt2, Pcmt1, Prdm1, Prdm12, Prmt1, Prmt3, Prmt5, Prmt7,
Prmt8, Rab3b, Rab3d, Rab6a, Ramac, Ramacl, Rbm15, Rbm15b, Rnmt, Sars1, Setd2, Setd3, Setd6, Setd7, Slc25a26, Smyd2, Snrpb, Snrpd3, Spout1, Tarbp1, Tfb1m, Tfb2m, Tgs1, Thada, Thumpd2,
Thumpd3, Trdmt1, Trmo, Trmt1, Trmt10a, Trmt10b, Trmt10c, Trmt112, Trmt13, Trmt1l, Trmt44, Trmt5, Trmt6, Trmt61a, Trmt9b, Tyw2, Tyw3, Vcp, Vcpkmt, Wdr4, Wdr5, Wdr6, Zcchc4
